Organism: Homo sapiens
Source: DSigDB
Evidence: kinase inhibitor profiling, Roche panel

Targets (3):
- AURKA (aurora kinase A): Ki 5.01187 nM
- FLT3 (fms related receptor tyrosine kinase 3): Ki 3.16228 nM
- MAP4K5 (mitogen-activated protein kinase kinase kinase kinase 5): Ki 7.94328 nM

Compound: Urea, N-[4-(4-aminothieno[2,3-d]pyrimidin-5-yl)phenyl]-N'-phenyl-
